# SOST-related sclerosing bone dysplasia

Organism: Rattus norvegicus
Source: Alliance of Genome Resources disease annotations
Evidence codes: IEA electronic annotation

A hyperostosis that has material basis in a mutation in the SOST gene which results in overgrowth of endosteal bone producing dense and wide bones throughout the body especially located in skull.

Associated genes (1):
- Sost (sclerostin): implicated via orthology, IEA based on SOST (Hsa), Sost (Mmu)

Identifier: DOID:0080036
Synonyms: endosteal hyperostosis, autosomal recessive; hyperostosis corticalis generalisata; hyperphosphatasemia tarda; van Buchem disease; VBCH
Parent terms: is a autosomal recessive disease; is a hyperostosis
Child terms with annotated genes: sclerosteosis 1 (1)
